Organism: Xenopus tropicalis
Source: Gene Ontology annotations
Aspect: molecular function
Evidence codes: IBA biological aspect of ancestor; IEA electronic annotation; ISS sequence or structural similarity

Genes annotated directly (2):
- abhd10 (abhydrolase domain containing 10): enables, IBA
- adprs (ADP-ribosylserine hydrolase): enables, ISS

Genes annotated directly: enables, IEA (33):
- gba2 (glucosidase, beta (bile acid) 2)
- manba (mannosidase, beta A, lysosomal)
- idua (alpha-L-iduronidase)
- LOC100485534 (probable beta-D-xylosidase 5)
- gaa (alpha glucosidase)
- gusb (glucuronidase beta)
- glb1l (galactosidase beta 1 like)
- XB5763442 (provisional ortholog of chitinase acidic)
- klb (klotho beta)
- ganc (glucosidase alpha, neutral C)
- glb1 (galactosidase beta 1)
- hexd (hexosaminidase D)
- LOC100494478 (di-N-acetylchitobiase)
- si (sucrase-isomaltase)
- gba3 (glucosidase, beta, acid 3 (gene/pseudogene))
- LOC100494358 (SITS-binding protein)
- lctl (lactase like)
- ctbs (chitobiase)
- naga (N-acetylgalactosaminidase, alpha-)
- kl (klotho)
- ganab (glucosidase II alpha subunit)
- sdk2 (sidekick cell adhesion molecule 2)
- lct.2 (lactase, gene 2)
- hexb (hexosaminidase B (beta polypeptide))
- hexdl (hexosaminidase D like)
- chit1 (chitinase 1 (chitotriosidase))
- gbe1 (glucan (1,4-alpha-), branching enzyme 1)
- chia (chitinase acidic)
- gla (galactosidase alpha)
- gne (glucosamine (UDP-N-acetyl)-2-epimerase/N-acetylmannosamine kinase)
- glb1l2 (galactosidase beta 1 like 2)
- engase (endo-beta-N-acetylglucosaminidase)
- myorg (myogenesis regulating glycosidase)

Further genes annotated to more specific terms (57):
- agl (amylo-alpha-1,6-glucosidase and 4-alpha-glucanotransferase)
- amy2a (amylase, alpha 2A (pancreatic))
- amy2b (amylase, alpha 2B (pancreatic))
- cemip (cell migration inducing hyaluronidase 1)
- cemip2 (cell migration inducing hyaluronidase 2)
- edem1 (ER degradation enhancing alpha-mannosidase like protein 1)
- edem2 (ER degradation enhancer, mannosidase alpha-like 2)
- edem3 (ER degradation enhancer, mannosidase alpha-like 3)
- fuca1 (alpha-L-fucosidase 1)
- fuca2 (alpha-L-fucosidase 2)
- gabpb1 (GA binding protein transcription factor subunit beta 1)
- gabpb2 (GA binding protein transcription factor subunit beta 2)
- galc (galactosylceramidase)
- gba1 (glucosylceramidase beta 1)
- hpse (heparanase)
- hyal1 (hyaluronidase 1)
- hyal2 (hyaluronidase 2)
- hyal4 (hyaluronidase 4)
- lct (lactase-phlorizin hydrolase)
- LOC100485630 (lysozyme g)
- LOC100491930 (cell surface hyaluronidase)
- LOC100493166 (lysozyme C-like)
- LOC116407060
- lyg2 (lysozyme G-like 2)
- lyz (lysozyme)
- man1a1 (mannosidase, alpha, class 1A, member 1)
- man1a2 (mannosidase, alpha, class 1A, member 2)
- man1b1 (mannosidase, alpha, class 1B, member 1)
- man1c1 (mannosidase, alpha, class 1C, member 1)
- man2a1 (mannosidase, alpha, class 2A, member 1)
- man2a2 (mannosidase, alpha, class 2A, member 2)
- man2b1 (mannosidase, alpha, class 2B, member 1)
- man2b2 (mannosidase, alpha, class 2B, member 2)
- man2c1 (mannosidase, alpha, class 2C, member 1)
- manea (mannosidase, endo-alpha)
- maneal (mannosidase, endo-alpha-like)
- MGC89221 (MGC89221 protein)
- mogs (mannosyl-oligosaccharide glucosidase)
- naglu (N-acetylglucosaminidase, alpha)
- neu1 (neuraminidase 1 (lysosomal sialidase))
- neu3 (sialidase 3 (membrane sialidase) gene 1)
- neu3.2 (neuraminidase 3 (membrane sialidase) gene 2)
- neu3.3 (neuraminidase 3 (membrane sialidase) gene 3)
- neu4 (neuraminidase 4 (sialidase))
- oga (O-GlcNAcase)
- otog (otogelin)
- otogl (otogelin like)
- otogl2 (otogelin-like 2)
- parg (poly(ADP-ribose) glycohydrolase)
- pgghg (protein-glucosylgalactosylhydroxylysine glucosidase)
- prkacb (protein kinase cAMP-activated catalytic subunit beta)
- sap130 (Sin3A associated protein 130kDa)
- spaca5 (sperm acrosome associated 5)
- spaca5l.2 (sperm acrosome associated 5 like 2)
- spacal (sperm acrosome associated 5 like gene 1)
- spam1 (sperm adhesion molecule 1 (PH-20 hyaluronidase, zona pellucida binding))
- treh (trehalase)

GO term: hydrolase activity, hydrolyzing O-glycosyl compounds
Catalysis of the hydrolysis of any O-glycosyl bond.
Identifier: GO:0004553
Synonyms: O-glucosyl hydrolase activity
Parent terms: is a hydrolase activity, acting on glycosyl bonds
Child terms with annotated genes: lactase activity (2); lysozyme activity (9); L-iduronidase activity (1); chitinase activity (3); poly(ADP-ribose) glycohydrolase activity (2); mannosidase activity (16); galactosidase activity (5); glucosidase activity (15); trehalase activity (1); fucosidase activity (2); hexosaminidase activity (12); amylase activity (2); alpha-sialidase activity (5); glycosylceramidase activity (5); heparanase activity (1); mannosyl-glycoprotein endo-beta-N-acetylglucosaminidase activity (1); alpha-L-arabinofuranosidase activity (4); glucuronidase activity (2); xylanase activity (1); [protein]-3-O-(N-acetyl-D-glucosaminyl)-L-serine/L-threonine O-N-acetyl-alpha-D-glucosaminase activity (1)
